# Potassium Dichromate

Organism: Homo sapiens
Source: Harmonizome dataset CTD Gene-Chemical Interactions
Set type: chemical
Association: gene-chemical associations by manual literature curation
Measurement: association by literature curation

A potassium salt that is the dipotassium salt of dichromic acid. (Chemical Entities of Biological Interest Ontology, CHEBI_53444)

Genes (436):
DCUN1D4, CAT, FASN, FGF2, MMP14, NEK9, SHOC2, ROMO1, HSP90AB1, PYGO2, BCL2L12, ARHGEF10, TNF, KRT1, SIRT5, GTSE1, PHGDH, FSHB, TOM1, PRC1, PGK1, SEMA7A, HIF1A, RAB30, NUCKS1,
HSPH1, LSM1, DCD, SOD1, ASNS, OCLN, MTHFD2, PIK3R2, STXBP1, UBA52, LMNA, BIRC6, MED30, ATPAF2, TWNK, TIMM9, PIP4K2C, SUN2, CCL4, RPUSD2, CCDC127, ANKLE2, PCYT2, SNX9, TRAF6,
IDH1, GSN, FDFT1, COL1A2, OAT, CAPG, ACTG1, KNOP1, GLUL, TPBG, TLE5, ANXA3, HSPB1, PTPRS, RAD18, UCKL1, RABGGTB, GNB2, CCND1, ASF1B, HSPA9, DENND5B, ACO2, WASHC2A, DAG1,
MCAM, MED4, LGALS3, ERCC2, GSR, MXRA8, GNG5, TCEAL4, TSC22D1, SREK1, HP1BP3, PPIA, PDCD4, NUSAP1, PHB1, GNAI3, CASP9, FDPS, FN1, UBA1, EPN1, BCL7C, TGFBI, STAT1, TRIM56,
NOPCHAP1, MT2A, SEC62, LSS, DIAPH3, RRM2B, NDRG3, FDXR, BRD1, TPM2, KRT6C, STAT3, VASN, ZNF428, DHX37, DHCR24, RAB6B, HPRT1, CUL7, NMNAT1, TCEAL3, KPNA3, CHTF18, RRAGD, PRKRIP1,
RPA3, COL14A1, HLA-A, TBX15, NSDHL, SPEN, ENDOG, KRT10, CSNK1E, HMGCS1, CDC27, MT1H, CD81, NPC2, NDEL1, DDX19B, MT1G, PLCB4, CYP51A1, MVD, SERPINB1, UBE2G1, LDLR, GGA2, ADI1,
ARL5A, PLAUR, HSD17B11, RBP1, LCK, TARS2, CYB5B, CDCA5, HMGN2, SEC16A, NRK, CALD1, ACAP2, MAPKAPK2, HIRIP3, GNB1, UTP15, CDH11, NFE2L2, GPATCH4, PLIN2, POGZ, APOBEC3B, BAX, DPYSL2,
H6PD, UBL4A, OARD1, TOM1L2, VEGFA, PLD3, KYAT1, TRIO, MTHFD1L, PSIP1, FASTKD2, CASP7, KRT16, IREB2, SH2B1, UTP20, HEATR6, PCOLCE, CST3, PAIP2, HPSE, FAR1, COL1A1, RTL8C, ACAT2,
URB2, G6PD, GOLIM4, WFS1, ABCF1, RRM2, BAD, FAM114A2, CEND1, ERP29, NBN, FRMD6, TRRAP, CCL27, CASP3, S100A9, MYL6B, ELP2, PRKCB, DDX21, COIL, ECE1, SH3PXD2B, SARS2, TK1,
PCYOX1, EPM2AIP1, FXR1, RPAP1, HRNR, YRDC, CXCL8, HNRNPU, KHSRP, PTPN13, BCL2, RELA, MVP, NQO1, GTPBP3, PARP1, EDIL3, PHLPP1, JUN, SQOR, TIMP2, HPCAL1, COL3A1, RNF169, HSPE1,
SERINC1, CLUH, HSPD1, HMOX1, ARL6, ACTN1, POLR2J, FYN, MVK, DST, BCL2L1, LYN, CCN1, P4HA2, NIBAN1, MAPK3, CERT1, LAPTM4A, KRT6B, ELOA, CLDN2, NBAS, CUL1, NCAPD3, NHERF1,
TRAPPC8, STXBP6, GLYR1, AKT1, EXOC6B, PRSS1, ARHGDIB, WARS2, GUK1, LEMD2, ZNF830, STON2, SDCBP, MPP1, ACSS2, GLUD1, SP140L, JUND, KDSR, NDRG1, CDK6, DNAJC5, MAP7, HAVCR1, SERBP1,
SOX7, EBP, ACSL3, CD248, ACTR2, ECM1, RPS27, CCNA2, WASL, WDR62, TXNIP, PTPRF, MMAB, COL5A2, H2AC21, COG5, ORMDL3, STAT2, CEP85, SH3GLB2, SKP2, H1-10, CRAT, BNIP3L, PAF1,
TPM1, METTL5, CHKA, ODF2, KRT17, CREB1, TKFC, ATP5F1B, ARMCX2, CENPB, FASTKD4, ZNF280C, FLYWCH2, FTL, CRABP2, TBC1D9B, VPS26C, ERAP2, ACBD6, PPP2R3A, CSTF1, RPL10, S100A6, IDI1, CRYAB,
KRT6A, MAPK1, VPS50, ITM2C, RBM5, NOS2, LDLRAP1, ANXA1, EXOC3, CCL20, SAMD4B, DDX51, TCEAL1, UBR7, KANK2, GSDME, PLEKHA2, PBXIP1, KIF1A, TIMM17A, RAB5B, CD86, RYR3, GALNS, PIP4P2,
MDM2, CYCS, LEO1, FHL2, SEPTIN10, SERPINE1, FBLN1, WDR76, COL5A1, IL1A, CCDC175, EHD2, TUBA1A, NPTN, CDKAL1, SEMG1, GAPDH, STATH, PHLDA2, CD9, BBLN, HEXIM1, CDKN2A, DDRGK1, HEBP2,
PKM, STX3, ZNF740, MYH11, KEAP1, JAK1, LHB, EFNB1, PARN, TP53, MIDEAS, SACK1D, CAST, KIFC1, SGSM1, ZFYVE21, MME, TCEAL5, PARP4, UCK2, PSME3, PEBP1, PLP2, RPL36A, MBLAC1,
MMADHC, GLG1, DHCR7, ACP5, CROT, SELENOF, COX16, ALPL, MAFF, TPT1, NFKBIA

Link: http://ctdbase.org/detail.go?type=chem&acc=D011192
